increased hepatoblastoma incidence
Mus musculus, Mouse Genome Informatics, Mammalian Phenotype annotations of single-gene genotypes

greater than the expected number of a malignant neoplasm occurring primarily in the liver and composed of tissue resembling embryonic or fetal hepatic epithelium, or mixed epithelial and mesenchymal tissues, occurring in a specific population in a given time period

Identifier: MP:0010054
Parent terms: is a increased liver tumor incidence; is a increased blastoma incidence

Genes whose perturbation gives this phenotype (1):
- Rad50 (RAD50 double strand break repair protein): Rad50<tm4.1Jpt>/Rad50<+> PMID:24532689
